GO term: RADAR pathway
Species: Saccharomyces cerevisiae S288C
Database: Gene Ontology annotations
Description: A quality control pathway that degrades peroxisomal matrix protein receptors when the recycling machinery is blocked. When recycling to the cytosol fails, cargo-free receptors accumulate at the peroxisomal membrane, where they are polyubiquitinated and subsequently degraded by the ubiquitin-proteasome system (UPS).
Identifier: GO:0170074
Synonyms: Receptor Accumulation and Degradation in the Absence of Recycling
Parent terms: is a proteasome-mediated ubiquitin-dependent protein catabolic process
Aspect: biological process
Evidence codes: IGI genetic interaction; IMP mutant phenotype

Genes annotated directly (4):
- CDC48 (AAA family ATPase CDC48): involved in, IGI with MSP1 PMID:41076631; IMP PMID:41076631
- MSP1 (protein-degrading AAA family ATPase MSP1): involved in, IGI with CDC48 PMID:41076631; IMP PMID:41076631
- NPL4 (nuclear protein localization protein 4): involved in, IMP PMID:41076631
- UFD1 (polyubiquitin-binding protein UFD1): involved in, IMP PMID:41076631
